Organism: Homo sapiens
Source: Harmonizome dataset CTD Gene-Chemical Interactions
Set type: chemical
Association: gene-chemical associations by manual literature curation
Measurement: association by literature curation

Genes (9):
ESR2, CYP2E1, GSTM1, ADH4, CYP2A6, HSPA5, ESR1, AKR1A1, HNRNPA1

Gene list: pyrazole
A monocyclic heteroarene that is a five-membered organic heterocycle containing two nitrogen atoms at positions 1 and 2. (Chemical Entities of Biological Interest Ontology, CHEBI_14973)
Link: http://ctdbase.org/detail.go?type=chem&acc=C031280
